# mad1

Organism: Homo sapiens
Source: Harmonizome dataset GeneRIF Biological Term Annotations
Set type: biological term
Association: gene-biological term associations from literature-supported statements describing functions of genes
Measurement: association by literature curation

Genes (24):
MAD2L1, TGFB1, MIR125B1, SMAD3, PRAP1, MYC, MAD2L2, SP1, PLK1, NUP153, MNT, MXD1, IK, TERT, MIR125B2, CNOT3, CEBPB, HBP1, MXI1, KDM5A, ATM, CEBPA, MAD1L1, PRPF4
